# diadenylate cyclase activity

Organism: Canis lupus familiaris
Source: Gene Ontology annotations
Aspect: molecular function
Evidence codes: IEA electronic annotation

Catalysis of the reaction: 2 ATP = 3',3'-c-di-AMP + 2 diphosphate.

Genes annotated directly (1):
- ADCY7 (adenylate cyclase 7): enables, IEA

Identifier: GO:0106408
Synonyms: cyclic-di-AMP synthase
Parent terms: is a nucleotidyltransferase activity
